# metaphase/anaphase transition of mitotic cell cycle

Organism: Saccharomyces cerevisiae S288C
Source: Gene Ontology annotations
Aspect: biological process
Evidence codes: IBA biological aspect of ancestor; IGI genetic interaction; IMP mutant phenotype

The cell cycle process in which a cell progresses from metaphase to anaphase during mitosis, triggered by the activation of the anaphase promoting complex by Cdc20/Sleepy homolog which results in the degradation of Securin.

Genes annotated directly (3):
- CDC27 (anaphase promoting complex subunit CDC27): involved in, IBA
- APC1 (anaphase promoting complex subunit 1): involved in, IMP PMID:8895471; IBA
- APC2 (anaphase promoting complex subunit 2): involved in, IGI with PDS1 PMID:9430641; IBA

Identifier: GO:0007091
Synonyms: metaphase/anaphase transition by anaphase-promoting complex-dependent proteasomal ubiquitin-dependent protein catabolic process; mitotic metaphase/anaphase transition
Parent terms: is a mitotic cell cycle phase transition; is a metaphase/anaphase transition of cell cycle
